Saccharolobus islandicus M.14.25: curated Gene Ontology annotations
Source: UniProt-GOA
Evidence codes: ISS sequence or structural similarity

glycerol kinase activity (molecular function, GO:0004370)
- glpK (Glycerol kinase): enables, ISS

homocitrate synthase activity (molecular function, GO:0004410)
- M1425_1245 (Homocitrate synthase): enables, ISS

ribonucleoside triphosphate phosphatase activity (molecular function, GO:0017111)
- M1425_0048 (Probable inosine/xanthosine triphosphatase): enables, ISS

proteasome core complex, alpha-subunit complex (cellular component, GO:0019773)
- psmA (Proteasome subunit alpha): part of, ISS

glycerol metabolic process (biological process, GO:0006071)
- glpK: involved in, ISS
